Organism: Homo sapiens
Source: Enrichr library Orphanet Augmented 2021
Set type: genes associated with a disease
Resource: http://www.orphadata.org/

Genes (106):
ABCC3, ACP4, ADGRF4, AKR1B10, AMBN, AMPD1, ANXA2, ANXA8, AREG, ARL14, B3GNT3, BCL3, BIRC3, C19orf33, C1orf116, CAPN8, CASP4, CAST, CEACAM5, CEACAM6, COL17A1, COXFA4L3, CXCL1, CXCL8, DMBT1,
DUOX2, DUOXA2, EHBP1L1, EHF, ELF3, ELF4, ENAM, FGFBP1, GBP3, GCNT3, GJB2, GJB3, GJB4, GPAT3, GPR157, GPRC5A, GSDMC, IER3, IL15RA, IL18, IL22RA1, ITGB6, KLF5, KPNA7, KRT13,
KRT15, KRT16, KRT17, KRT5, KRT6A, KRT6B, KRT7, LAMB3, LAMC2, LCN2, LGALS3, LIPH, MISP, MST1R, MVP, MYEOV, NFKB2, P2RY2, PERM1, PI3, PLAU, PLAUR, PLEK2, PLP2, PRRG4,
PRSS22, RAET1L, RASSF6, RELB, RELT, RUNX1, S100A14, S100A2, SACK1B, SAMD9, SCEL, SERPINB5, SFN, SH3RF2, SLPI, SQOR, ST14, SYT8, TACSTD2, TMEM184A, TMPRSS4, TNIP1, TNNI2, TNS4, TP63,
TRIM29, TRIM31, TSPAN1, VDR, XDH, ZC3H12A

Gene list: Hypoplastic amelogenesis imperfecta ORPHA:100031
